microRNA set: regulation of epithelium regeneration (GO:1905041)
Species: Homo sapiens
Database: miEAA, GO Annotations indirect mature

microRNAs (1):
- hsa-miR-193b-3p
